# all-trans-decaprenyl-diphosphate synthase activity

Organism: Xenopus tropicalis
Source: Gene Ontology annotations
Aspect: molecular function
Evidence codes: IEA electronic annotation

Catalysis of the reaction: 7 isopentenyl diphosphate + (2E,6E)-farnesyl diphosphate = all-trans-decaprenyl diphosphate + 7 diphosphate.

Genes annotated directly (2):
- pdss2 (decaprenyl diphosphate synthase subunit 2): enables, IEA
- pdss1 (decaprenyl diphosphate synthase subunit 1): enables, IEA

Identifier: GO:0097269
Synonyms: (2E,6E)-farnesyl-diphosphate:isopentenyl-diphosphate farnesyltranstransferase activity; 2-trans,6-trans-farnesyl diphosphate activity
Parent terms: is a prenyl diphosphate synthase activity
